Organism: Canis lupus familiaris
Source: Gene Ontology annotations
Aspect: molecular function
Evidence codes: IEA electronic annotation

Genes annotated directly (2):
- NMUR1: enables, IEA
- NMUR2: enables, IEA

GO term: neuromedin U receptor activity
Combining with neuromedin U to initiate a change in cell activity.
Identifier: GO:0001607
Synonyms: NMUR activity
Parent terms: is a neuropeptide receptor activity
